Organism: Arabidopsis thaliana
Source: Gene Ontology annotations
Aspect: molecular function
Evidence codes: IBA biological aspect of ancestor

Genes annotated directly: enables, IBA (5):
- AT2G34150 (SCAR family protein)
- SCAR2 (SCAR homolog 2)
- SCAR4 (SCAR family protein 4)
- WAVE2 (SCAR family protein)
- WAVE5 (SCAR family protein)

GO term: Arp2/3 complex binding
Binding to an Arp2/3 complex, a protein complex that contains two actin-related proteins, Arp2 and Arp3, and five novel proteins (ARPC1-5).
Identifier: GO:0071933
Parent terms: is a protein-containing complex binding
